# Preadipocytes

Organism: Homo sapiens
Source: xCell

Signature 1 from ENCODE (25):
- ALG8 (ALG8 alpha-1,3-glucosyltransferase)
- ARCN1 (archain 1 coat protein complex I subunit delta)
- ARL1 (ARF like GTPase 1)
- BAG3 (BAG cochaperone 3)
- BUB3 (BUB3 mitotic checkpoint protein)
- CDK7 (cyclin dependent kinase 7)
- FGF7 (fibroblast growth factor 7)
- GLG1 (golgi glycoprotein 1)
- GLT8D1 (glycosyltransferase 8 domain containing 1)
- HAND2 (heart and neural crest derivatives expressed 2)
- HAS1 (hyaluronan synthase 1)
- HDLBP (high density lipoprotein binding protein)
- KDELR2 (KDEL endoplasmic reticulum protein retention receptor 2)
- MMADHC (metabolism of cobalamin associated D)
- MORF4L2 (mortality factor 4 like 2)
- NCKAP1 (NCK associated protein 1)
- SEC63 (SEC63 protein translocation regulator)
- SLC25A32 (solute carrier family 25 member 32)
- SRPRB (SRP receptor subunit beta)
- SSR1 (signal sequence receptor subunit 1)
- TCTN3 (tectonic family member 3)
- TESK1 (testis associated actin remodelling kinase 1)
- TMEM11 (transmembrane protein 11)
- TSLIG3A (tRNA splicing ligase complex subunit 3A)
- TUBA1B (tubulin alpha 1b)

Signature 2 from ENCODE (13):
ALG8, BAG3, BUB3, FGF7, GLT8D1, HAND2, HAS1, KDELR2, MORF4L2, NCKAP1, SLC25A32, SSR1, TMEM11

Signature 3 from ENCODE (148):
PTPN11, MTMR2, MINPP1, RHOA, UCHL5, ANXA1, HIF1A, EIF2S2, XPOT, GLT8D1, ARSB, MBTPS1, BAG2, IARS1, TSLIG3A, ICMT, NDUFB4, SNAPC2, SLC25A32, MORF4L2, NACA, BAG3, MRPL20, CCDC90B, TOR1A,
GLG1, KDELR2, PODNL1, HNRNPA0, RRM1, FCF1, GNPAT, TCTN3, RIC8A, ARL1, RARS1, YIF1A, MOCS2, KIF3B, TMEM11, RNF25, CNPY2, ATP5MC1, ATP5F1C, MYL12A, EPRS1, LRRC15, RAD50, DSTN, SSR1,
TMEM87A, BUB3, PPIB, PRRC1, YKT6, RIOK2, ERGIC3, HSPA4, NPTN, LMOD1, HAS1, COPB1, HAND2, METTL8, DPAGT1, COPS4, METAP2, DCTN6, CCN4, ALCAM, TMED7, CDK7, GTF2H5, RPN2, PGRMC1,
COPB2, SEC61B, SCRG1, WASL, EIF3H, TBC1D17, ANXA5, TIPRL, MBTPS2, PWP1, DHRS7B, IFT46, NCKAP1, OCRL, SEC61A1, SYNCRIP, DOLK, ALG8, ADH5, ADAMTS12, GRSF1, ARCN1, COQ6, PURA, SLC25A6,
PTGIR, ISLR, C7orf25, ATP6V1D, INTS15, SLC38A10, ASCC3, MYOF, IMPACT, FXR2, LAPTM4A, SEC63, TESK1, MRPL3, MKRN2, ECT2, ACBD3, RWDD1, COPA, SENP5, MPZL1, RTRAF, MMADHC, RANBP9, YAP1,
ADO, CANX, CAST, ELK1, TNXB, HDLBP, TUBA1B, SRPRB, UFC1, HSP90B1, PTP4A2, ATF6B, EBF2, COPS8, APPBP2, FGF7, DDX47, ADM2, MAGT1, TMEM147, EDA2R, P4HB, RNF2

Signature 1 from FANTOM (19):
ADCYAP1R1, IL17RC, TRPM3, SLC1A2, SNED1, IRF4, EDA2R, TNXB, TSLIG3A, PIWIL2, H2BC3, EBF2, IPO7, AQP9, CYP19A1, ADAMTS8, TBC1D16, IPO5, ABCA6

Signature 2 from FANTOM (9):
- ABCA6 (ATP binding cassette subfamily A member 6)
- ACE (angiotensin I converting enzyme)
- ADAMTS8 (ADAM metallopeptidase with thrombospondin type 1 motif 8)
- ARHGAP6 (Rho GTPase activating protein 6)
- EBF2 (EBF transcription factor 2)
- HAS1 (hyaluronan synthase 1)
- IRF4 (interferon regulatory factor 4)
- SNED1 (sushi, nidogen and EGF like domains 1)
- TNXB (tenascin XB)

Signature 3 from FANTOM (32):
- ABCA6 (ATP binding cassette subfamily A member 6)
- ACE (angiotensin I converting enzyme)
- ADAMTS8 (ADAM metallopeptidase with thrombospondin type 1 motif 8)
- ADCYAP1R1 (ADCYAP receptor type I)
- AQP9 (aquaporin 9)
- ARHGAP6 (Rho GTPase activating protein 6)
- CENPE (centromere protein E)
- CYP19A1 (cytochrome P450 family 19 subfamily A member 1)
- EBF2 (EBF transcription factor 2)
- EDA2R (ectodysplasin A2 receptor)
- GLUD1 (glutamate dehydrogenase 1)
- H2BC14 (H2B clustered histone 14)
- H2BC3 (H2B clustered histone 3)
- HAS1 (hyaluronan synthase 1)
- IL17RC (interleukin 17 receptor C)
- IPO5 (importin 5)
- IPO7 (importin 7)
- IRF4 (interferon regulatory factor 4)
- LSP1 (lymphocyte specific protein 1)
- MDN1 (midasin AAA ATPase 1)
- MRPS27 (mitochondrial ribosomal protein S27)
- PIWIL2 (piwi like RNA-mediated gene silencing 2)
- S1PR2 (sphingosine-1-phosphate receptor 2)
- SLC1A2 (solute carrier family 1 member 2)
- SMC5 (structural maintenance of chromosomes 5)
- SNED1 (sushi, nidogen and EGF like domains 1)
- TBC1D16 (TBC1 domain family member 16)
- TNXB (tenascin XB)
- TREM1 (triggering receptor expressed on myeloid cells 1)
- TRPM3 (transient receptor potential cation channel subfamily M member 3)
- TSLIG3A (tRNA splicing ligase complex subunit 3A)
- XPNPEP2 (X-prolyl aminopeptidase 2)
